Organism: Schizosaccharomyces pombe
Source: PomBase single-locus phenotype annotations

Genes whose perturbation gives this phenotype (2):
- smn1 (SMN complex subunit Smn1/Gem1): tdSMN (fusion_or_chimera, Not assayed or wild type, gel electrophoresis) PMID:20400941
- gem8 (protein gem8): gem8+ (wild_type, Knockdown, gel electrophoresis) PMID:33754639

Phenotype: abnormal spliceosomal complex assembly
A cellular process phenotype observed in the vegetative growth phase of the life cycle in which any process of spliceosomal complex assembly is abnormal.
Identifier: FYPO:0003683
Synonyms: abnormal spliceosomal complex assembly during vegetative growth
Parent terms: is a abnormal ribonucleoprotein complex assembly
